Set: GOBP_NEGATIVE_REGULATION_OF_MEMBRANE_POTENTIAL
Species: Homo sapiens
Database: MSigDB 2026.2.Hs, GO biological process
Description: negative regulation of membrane potential
Exact source: GO:0045837

Members (12):
ADCY10, ARL6IP5, BAX, BNIP3, BNIP3L, MAPT, MIR181B1, PIP5KL1, PMAIP1, PRELID1, RNF122, SLC25A27
